GO term: caveolar macromolecular signaling complex
Species: Bos taurus
Database: Gene Ontology annotations
Description: A complex composed of proteins required for beta adrenergic receptor activation of protein kinase A. It includes the Cav 12. subunit of L-type calcium channel, protein kinase A regulatory subunit 2(PKAR2), adenyl cyclase, beta-adrenergic receptor, G-alpha-S, protein phosphatase 2A (PP2A) and caveolin 3 (CAV3).
Identifier: GO:0002095
Synonyms: caveolar macromolecular signalling complex
Parent terms: is a plasma membrane protein complex; part of caveola
Aspect: cellular component
Evidence codes: IEA electronic annotation

Genes annotated directly (1):
- CAV2 (caveolin 2): part of, IEA
